Organism: Homo sapiens
Source: Enrichr library BioPlex 2017
Set type: proteins that physically interact with the named protein or belong to its complex
Resource: http://bioplex.hms.harvard.edu/

Genes (18):
- KPNA3 (karyopherin subunit alpha 3)
- GLE1 (GLE1 RNA export mediator)
- RGPD8 (RANBP2 like and GRIP domain containing 8)
- MCM3AP (minichromosome maintenance complex component 3 associated protein)
- CDCA2 (cell division cycle associated 2)
- NSMCE4A (NSE4A component of SMC5/6 complex)
- ZC3H11A (zinc finger CCCH-type containing 11A)
- HSPA8 (heat shock protein family A (Hsp70) member 8)
- PPP2R2A (protein phosphatase 2 regulatory subunit Balpha)
- ZBTB40 (zinc finger and BTB domain containing 40)
- SGO2 (shugoshin 2)
- TP73 (tumor protein p73)
- PPP2R1A (protein phosphatase 2 scaffold subunit Aalpha)
- PPP2R2D (protein phosphatase 2 regulatory subunit Bdelta)
- PITX2 (paired like homeodomain 2)
- PPP2R1B (protein phosphatase 2 scaffold subunit Abeta)
- KPNA4 (karyopherin subunit alpha 4)
- KDM5C (lysine demethylase 5C)

Gene set: IER2
